# barbed-end actin filament capping

Organism: Nakaseomyces glabratus CBS 138
Source: Gene Ontology annotations
Aspect: biological process
Evidence codes: IEA electronic annotation

The binding of a protein or protein complex to the barbed (or plus) end of an actin filament, thus preventing the addition, exchange or removal of further actin subunits.

Genes annotated directly (2):
- CAGL0D01474g: acts upstream of or within, IEA
- CAGL0K02783g: acts upstream of or within, IEA

Identifier: GO:0051016
Synonyms: barbed-end actin capping activity; barbed-end F-actin capping activity; plus-end actin filament capping activity; plus-end F-actin capping activity
Parent terms: is a actin filament capping
